Inositol Phosphate Metabolism
Mus musculus, PathWhiz, Enrichment Map gene sets

Identifier: PW088368
Note: members projected from human orthologs

Genes (13):
Inpp5j, Ipmk, Itpk1, Ip6k1, Minpp1, Inpp4b, Ippk, Isyna1, Impa1, Inpp4a, Nudt3, Bpnt1, Itpka
